microRNA set: Zc3h14
Species: Mus musculus
Database: miEAA, miRTarBase mature

microRNAs (1):
mmu-miR-34b-5p
